abnormal apoptosis
Mus musculus (genes given as human orthologs), Harmonizome dataset MPO Gene-Phenotype Associations

excessive or absent cell death in a particular tissue or cell type (Mammalian Phenotype Ontology, MP_0001648)

Link: http://www.informatics.jax.org/searches/Phat.cgi?id=MP:0001648
Set type: phenotype
Association: gene-phenotype associations from phenotyping studies of knockout mice
Measurement: association by various assays depending on phenotype

Genes (895):
HTT, LGALS3, MAP2K4, NGFR, ATP7A, BIRC6, FAF1, USP22, TMEM109, FXN, EXO1, TDRD7, STAT6, JUN, GATA4, APAF1, POLB, NLE1, RAC1, PAXIP1, CNGB3, MAP3K6, NANOG, HSPA4, EPO,
KMT2B, SLC29A3, CAMK2G, NPHP4, HPCA, CHEK2, XBP1, CDK11A, TICAM1, NRARP, RPS7, TASP1, UGCG, SSR3, CORO1A, GPC3, MUC5B, PAFAH1B1, CDX2, SUZ12, CTCFL, TNFRSF25, HMOX1, RNF7, BSX,
NFKBIA, GLMN, PACS2, BMP8A, HTRA2, BHLHE23, RCAN1, OTUD7B, MAPT, MEIOB, CX3CR1, TWSG1, MSH5, PLP1, ADAR, SYNGAP1, NUMB, BTRC, SELENOP, SFN, GJC1, G2E3, FKTN, DUSP4, DEF6,
S1PR2, UBE2B, ARNT, RNF8, SLC25A31, BAX, MYCN, SPIB, FGF8, BNIP3, E2F1, DTX1, COPS5, SSBP3, BBC3, FSHR, PLK4, P2RX7, KIDINS220, NCAPG2, USE1, HIPK2, NEUROD1, PKD2, FBN2,
DMRTC2, STK40, GRM2, STIL, LIMK2, MYMK, UNC5B, PDX1, CHD8, GPX1, GSTZ1, EHMT2, EGR4, TP63, ERBB3, PIP, TPP2, PTPRC, SALL1, PSEN2, SARM1, BMF, IKBKG, ZDHHC17, SOS1,
TP73, SMARCA4, YWHAQ, SLC4A7, SOD1, SLX4, AR, MAPK7, SIM1, TNFRSF1A, UNC5A, RELB, FOXI3, CHI3L1, ZPR1, KLF13, NXF2, CACNA1C, COQ9, RGN, GADD45GIP1, PLAT, KDM3A, PANX1, DIDO1,
G3BP1, RELA, BAD, MDM2, FOS, UBE4B, PITX3, PKN1, CNBP, POU3F3, NOTCH2, KAT8, ADRB2, APC2, GLIPR1, HORMAD2, APEX1, NCKAP1, SELENON, ROR2, PTPMT1, TERT, EPM2A, ID1, BRCA1,
ATAT1, MECP2, AURKB, NFKB2, GPX4, HSPA5, ZNF148, DDX11, PARL, NBN, CD44, HAND2, PICK1, MYH11, TNIP1, FAS, SH3GLB1, CASP4, RASA1, GBA2, DAD1, GRIA2, ADRM1, HOXA11, MYBL1,
RPL22, ODC1, LBR, MPG, TERF1, HIP1, NPAS4, CLPP, MIS18A, HYOU1, TSC2, CEBPB, SPAG16, CASP8, DMBT1, FRAS1, GRK1, CNOT7, PDGFRB, PRF1, DNASE2, MCM10, CAST, ZC3HC1, MAP2K6,
PAWR, GNL3, RUNX1, DFFB, NOVA1, LGR4, SSTR1, CXCL12, S100A4, DAPK1, SYCE1, NCOA5, ZBTB16, HEXB, GINS4, SKP2, DKC1, SRR, TUBB2B, TDRD1, MAGED1, FCMR, RB1, SOX11, SESN2,
TAF10, CUL3, INPP5F, NOL3, ASCL1, RBX1, SMAD3, PARG, BECN1, RRM2B, UCHL3, HRK, DDX17, MBOAT7, ZBTB18, FADD, MAD2L2, XRCC5, PTGS1, SYCP2, PKHD1, WNT5A, CDKN1C, SIX1, TRAF2,
MAPK14, KLF10, GFRA3, SLC6A3, DNMT3B, MCM8, SIRT1, M1AP, IL6R, UBE2K, BLM, RARA, FGF2, FGFRL1, BRD1, TENM4, IQGAP2, GCLC, RAPGEF3, IGFBP1, ILF3, STUB1, NTRK2, PRKCE, MAPK8IP1,
FBXL5, DYNLT2, PNPLA2, IKBKB, NUSAP1, KIF20B, KRT14, RBL2, ELOA, PHB2, BIRC3, EDAR, CSNK2A2, NHEJ1, TFAP2B, INSM1, MIB1, CENPA, SLC40A1, NTF4, SEC23B, CDK5RAP2, TOPBP1, GLMP, MAPKAPK2,
KCNMA1, MAEL, SPOP, CALCRL, TLR2, JMJD6, NFYA, ELMO1, ADRA1B, POU2AF1, BLNK, IL10, UCP2, TP53BP2, NOA1, PRKDC, TFAP2D, UBR2, MAP2K5, AMN, PSEN1, GREM1, LAMA1, ESR2, FOXA2,
CDH5, COPS6, PARP14, RHO, ACVR1, CCN1, MCPH1, CD200, GTSF1, TRIM54, F2R, SMC1B, CDC25A, CPAP, CD247, HUS1, ILK, FBLIM1, GZMB, PFDN5, TRIM27, SLC22A3, ELAVL4, SPP1, MDM4,
TFRC, FOXC1, RAD51, HNF4A, TFAP2A, RDH12, BCL2L12, SRRT, DNM1L, MRTFA, RPS6KA5, LRRK2, CCNI, PIWIL2, AHI1, CCL13, TBX4, CERKL, PRKCD, LEPR, MTOR, PTGS2, NDRG1, MUTYH, DDIT3,
ZDHHC13, CDCA8, CCNA1, H2BC11, SNCG, NR2E3, KDM4D, BRAF, EDNRA, SLC4A3, MAP3K7, WDR83, KCNJ6, IVNS1ABP, CALR, PITPNA, POLG, TAS1R1, STIM2, NCOA3, TERC, NR4A3, AIP, NFAT5, CASP2,
SMOC1, AGTR2, CUL1, AVEN, CNR1, NPM1, APC, CBS, ZNF274, TGFB3, NR1H3, HSPA1A, NFKB1, PTRH2, TSC1, PLA2G4A, EHD4, TYR, UPF1, PTPN22, ETV2, TAL1, MED1, BIRC5, SNCA,
SHH, TNFRSF21, THBS2, PTPN6, PSME4, ARID3B, BUB1B, ATOH7, CHORDC1, C1QA, SAFB, PINK1, BMPR1A, MSRB3, GRIN1, CDK6, EYA1, BRCA2, KITLG, FOXN4, FAT4, CTSB, LAMA5, BCL2, LRP5,
PIK3CA, CAPRIN1, FNIP1, POR, GRN, MOV10L1, TDRD9, PEX11B, SH3BP2, CLOCK, ERCC1, COL8A2, CD22, STIP1, SMAD7, CDKN2C, XRCC4, BCL11B, MAP2K3, ZBTB17, PAK4, FKBP8, ALKBH5, TCAP, CD3G,
KRAS, PRPH2, SFRP2, MAOB, GINS1, DAB2, CTSD, MC1R, ARHGEF15, MAP3K1, SEMA4A, PRNP, PNPLA6, BCL2L11, SMN1, IFNG, UBE2I, CHTF18, CRIM1, PLEKHA5, CUL4A, ADCYAP1, CERS1, PARP1, HPRT1,
LAMB2, GLRX, BOLL, ATP1B2, CDC20, LRP2, CD3E, AMER1, GTF2A1, ASTN1, SMPD1, SOX10, BCL6, RNASEL, PERP, KIF18A, FOXA1, SPPL2A, EPOR, CITED2, HPGD, GLIS2, PCSK5, BUB1, PDGFRA,
CD274, UACA, DCAF1, RLN1, CDK7, EHD1, AHCTF1, ETV5, MAP3K8, UBA3, HSF1, CHD7, MERTK, SMAD5, TRPV5, MAPK8, DDIT4, ALX3, ATE1, BID, PLD6, BACH1, ANTXR2, TERB1, GAL,
AGO4, DNASE1, NR3C1, PHF13, BRD2, DDR2, AGER, SEC61A1, ST14, SIRT2, HAX1, MAP3K12, KAT2A, THOC1, CACFD1, USP10, PDCD1, STAT1, DDX25, DCK, VPS41, RET, CCR2, EMX2, STK4,
CBFB, ENDOG, CHEK1, MEIG1, IRF3, ASIC3, SEPTIN9, FOXO3, TIGAR, DRD2, LEMD3, NABP2, PEA15, TBPL1, HORMAD1, ADM, PTPRB, TDRD6, CTNNBIP1, CASP6, WT1, UBR5, KIF14, GCLM, PTPN11,
ASXL1, DCN, USP4, SPINT1, VCL, PKP3, E4F1, HSP90AA1, KIFAP3, PAX2, TSN, SMG1, CASP7, G6PD, IGF1, GPR37, POU4F2, CCDC86, CD59, PTGER4, AIFM1, STAT3, CD38, SMARCB1, DFFA,
BBS1, INPP5D, ZFP36L1, DLL4, CYP11A1, ANGPT2, SLC18A1, ATR, RBBP6, MUC2, GALC, HDAC2, PAX8, ETS1, OSR1, CD27, STEAP3, CASP3, PCTP, RBCK1, RAD54L2, ITGB1, GSTM5, NCSTN, PPP1R9B,
EIF4G3, PRPF19, CD28, SLC4A2, CFLAR, AHR, TJP2, TCOF1, ENTPD5, KDM1A, TPT1, PKNOX1, TUB, USP14, UBD, CTCF, LIG4, LIN7C, TNFRSF1B, CHRNA7, FOXI1, NOS3, PLG, PRICKLE1, HIF1A,
TFAM, GOLGA3, ALMS1, RAD21L1, LHB, HSPA1B, DCTN1, MEFV, HAVCR2, SMARCA5, CYP19A1, CTNNB1, RBM5, SHARPIN, OVOL2, BHLHA9, FANCA, BAG3, CUL4B, PNP, NRIP1, MAD2L1, TTN, RORC, SEPTIN12,
REL, RB1CC1, NOG, KRT17, NOTCH1, PRDX4, FAIM, ACTC1, DHX58, TGFB2, TAF4, BCL2L1, FOXP3, KAT14, SIRT7, DNMT1, SLC18A2, MAGOH, FLNA, YBX2, SOSTDC1, CNTF, TNFRSF18, DDX4, MKS1,
NOX4, IL34, AKT3, S1PR1, XRCC2, DAP3, CCBE1, TRPC5, BMP8B, KDM2B, LECT2, RASSF5, COL5A3, GPX7, ERF, ITGAM, DHX9, IL15RA, CASP9, PPARD, TIPE2, ING1, SURF1, PELI1, LDLR,
EEF1E1, CXADR, LCN2, MLH1, MCM9, MAPK9, CASP12, RBPJ, SYVN1, NOS1, TLX1, CYP26B1, MPI, TLR4, OGG1, BMPR1B, LZTS1, TULP1, TIAM1, MMP9, PRKN, TDRD5, PRKCQ, CYCS, HSF2,
RANBP1, MYD88, BAG6, PLA2G5, ATF4, IL6, SPINK2, RANBP9, B3GNT2, HLTF, LEF1, INSL6, CSTB, CPEB1, CRYAA, JMJD1C, LYNX1, TRAIP, EGLN3, RHEB, ARHGAP1, DCC, NFKBID, SMYD1, CACNA1A,
SPOUT1, REST, TBX1, PUM1, LUM, FCGR2B, KAT7, FASLG, NCOA6, VASN, CIT, MORC1, MAPKAP1, RAF1, DUSP1, CDH4, CXCR4, GATA6, CDKN2D, PARK7, SLC20A1, LHCGR, TIMP3, MAPK1, PTHLH,
ERO1A, PAPOLB, RASD1, RRN3, SLC8A1, CCDC47, BMP4, FAH, ARIH2, SYK, SERPINB9, VEGFA, NR1H4, HELLS, NFE2L2, TREX2, MAFB, MAPK10, EFNB2, SUMF1, BDNF, DAXX, ITGA1, RNASEH1, RHOH,
TNF, GDF11, THBS1, TXN2, RIPPLY3, CX3CL1, TRADD, PLCG2, FGF10, CAMK2D, ING2, TP53, XIRP2, INS, DOT1L, SLCO2A1, XRCC6, SOD2, TULP3, MYC
